# retinyl-palmitate esterase activity (GO:0050253)

Organism: Mus musculus
Source: miEAA, GO Annotations indirect mature

microRNAs (1):
mmu-miR-124-3p
